# PMC4816531-pntd.0004570.s003.xls-LCD Vs LCL DOWN-Unnamed 3

Organism: Homo sapiens
Source: Enrichr library Rummagene signatures
Set type: gene sets mined from supplementary tables of open-access papers
Resource: https://rummagene.com/

Labelled down (90):
- GBP1 (guanylate binding protein 1)
- RGS1 (regulator of G protein signaling 1)
- IGSF6 (immunoglobulin superfamily member 6)
- SLC7A11 (solute carrier family 7 member 11)
- HSPA1A (heat shock protein family A (Hsp70) member 1A)
- CCL3L1 (C-C motif chemokine ligand 3 like 1)
- CD24 (CD24 molecule)
- LIMK2 (LIM domain kinase 2)
- TIFA (TRAF interacting protein with forkhead associated domain)
- PSG1 (pregnancy specific beta-1-glycoprotein 1)
- CCL3L3 (C-C motif chemokine ligand 3 like 3)
- JUNB (JunB proto-oncogene, AP-1 transcription factor subunit)
- PSG9 (pregnancy specific beta-1-glycoprotein 9)
- IFIT2 (interferon induced protein with tetratricopeptide repeats 2)
- VSTM4 (V-set and transmembrane domain containing 4)
- DUSP1 (dual specificity phosphatase 1)
- CD82 (CD82 molecule)
- CCL18 (C-C motif chemokine ligand 18)
- CEACAM7 (CEA cell adhesion molecule 7)
- C3AR1 (complement C3a receptor 1)
- IER3 (immediate early response 3)
- TREM1 (triggering receptor expressed on myeloid cells 1)
- HSPA2 (heat shock protein family A (Hsp70) member 2)
- AQP9 (aquaporin 9)
- KYNU (kynureninase)
- JAML (junction adhesion molecule like)
- NAMPT (nicotinamide phosphoribosyltransferase)
- NR4A2 (nuclear receptor subfamily 4 group A member 2)
- GRAMD1C (GRAM domain containing 1C)
- FOS (Fos proto-oncogene, AP-1 transcription factor subunit)
- PSG3 (pregnancy specific beta-1-glycoprotein 3)
- NFKBIA (NFKB inhibitor alpha)
- PDE7B (phosphodiesterase 7B)
- CEACAM1 (CEA cell adhesion molecule 1)
- HSPA1B (heat shock protein family A (Hsp70) member 1B)
- PLA2G7 (phospholipase A2 group VII)
- GADD45B (growth arrest and DNA damage inducible beta)
- IDO1 (indoleamine 2,3-dioxygenase 1)
- PSG7 (pregnancy specific beta-1-glycoprotein 7)
- LYZ (lysozyme)
- HCAR3 (hydroxycarboxylic acid receptor 3)
- IRAK3 (interleukin 1 receptor associated kinase 3)
- PSG8 (pregnancy specific beta-1-glycoprotein 8)
- CCL3 (C-C motif chemokine ligand 3)
- CRISP3 (cysteine rich secretory protein 3)
- TAF4B (TATA-box binding protein associated factor 4b)
- PSG6 (pregnancy specific beta-1-glycoprotein 6)
- G0S2 (G0/G1 switch 2)
- S100A9 (S100 calcium binding protein A9)
- CEACAM6 (CEA cell adhesion molecule 6)
- PMAIP1 (phorbol-12-myristate-13-acetate-induced protein 1)
- DEFA5 (defensin alpha 5)
- SOCS1 (suppressor of cytokine signaling 1)
- TMEM123 (transmembrane protein 123)
- UTS2 (urotensin 2)
- DUSP10 (dual specificity phosphatase 10)
- PSG4 (pregnancy specific beta-1-glycoprotein 4)
- MMP8 (matrix metallopeptidase 8)
- GBP2 (guanylate binding protein 2)
- HCAR2 (hydroxycarboxylic acid receptor 2)
- FCER1G (Fc epsilon receptor Ig)
- CEACAM21 (CEA cell adhesion molecule 21)
- CYSLTR1 (cysteinyl leukotriene receptor 1)
- MPZL2 (myelin protein zero like 2)
- VEGFA (vascular endothelial growth factor A)
- MARCHF3 (membrane associated ring-CH-type finger 3)
- FOSB (FosB proto-oncogene, AP-1 transcription factor subunit)
- FPR1 (formyl peptide receptor 1)
- SOD2 (superoxide dismutase 2)
- SAMD12 (sterile alpha motif domain containing 12)
- CEACAM5 (CEA cell adhesion molecule 5)
- IFI30 (IFI30 lysosomal thiol reductase)
- DENND5A (DENN domain containing 5A)
- NFKB2 (nuclear factor kappa B subunit 2)
- ORM1 (orosomucoid 1)
- PPP1R15A (protein phosphatase 1 regulatory subunit 15A)
- GBP3 (guanylate binding protein 3)
- GLT1D1 (glycosyltransferase 1 domain containing 1)
- LCN2 (lipocalin 2)
- JAG1 (jagged canonical Notch ligand 1)
- RGS2 (regulator of G protein signaling 2)
- S100A8 (S100 calcium binding protein A8)
- TNFAIP6 (TNF alpha induced protein 6)
- EGR1 (early growth response 1)
- GSTM4 (glutathione S-transferase mu 4)
- IL7R (interleukin 7 receptor)
- PELI1 (pellino E3 ubiquitin protein ligase 1)
- KIT (KIT proto-oncogene, receptor tyrosine kinase)
- STX3 (syntaxin 3)
- ORM2 (orosomucoid 2)

Study: PMC4816531
